# abnormal anterior-posterior axis, curved ventral

Organism: Xenopus tropicalis
Source: Xenbase phenotype annotations

Any abnormal anterior-posterior axis that is curved ventrally.

Genes whose perturbation gives this phenotype (1):
- ywhae (tyrosine 3-monooxygenase/tryptophan 5-monooxygenase activation protein epsilon): morpholino injection PMID:17112317

Identifier: XPO:0131425
Synonyms: curved ventral anterior-posterior axis
